vascular endothelial growth factor production (GO:0010573)
Mus musculus, miEAA, GO Annotations indirect mature

microRNAs (30):
- mmu-miR-106a-5p
- mmu-miR-122-5p
- mmu-miR-98-5p
- mmu-miR-199a-5p
- mmu-miR-298-5p
- mmu-miR-17-3p
- mmu-miR-20b-5p
- mmu-miR-107-3p
- mmu-miR-31-5p
- mmu-miR-410-5p
- mmu-miR-9-5p
- mmu-miR-101a-3p
- mmu-miR-223-3p
- mmu-miR-125b-5p
- mmu-miR-19a-3p
- mmu-miR-5101
- mmu-miR-210-3p
- mmu-miR-30e-5p
- mmu-miR-296-3p
- mmu-miR-146a-5p
- mmu-miR-101b-3p
- mmu-miR-129-5p
- mmu-miR-541-5p
- mmu-miR-34b-5p
- mmu-miR-351-5p
- mmu-miR-144-3p
- mmu-miR-142a-3p
- mmu-miR-155-5p
- mmu-miR-181b-5p
- mmu-let-7i-5p
